Organism: Homo sapiens
Source: Harmonizome dataset Pathway Commons Protein-Protein Interactions
Set type: interacting protein
Association: protein-protein associations from low-throughput or high-throughput protein-protein interaction data
Measurement: association by data aggregation

Genes (725):
PLOD1 COX5B S100A4 RDH13 MSX1 CCT2 ATP5F1D NACA HOXB9 ILF2 TIMM44 MDN1 KCTD9 COMT PSMD6 COX6C VDAC2 MVP ZFYVE21 LAMP1 UBE2C SSR1 TRIM33 ANXA5 RPL12
SCCPDH PPP2CB MYL6B CAMSAP3 UFL1 PPP2R5C UQCRC2 DYNC1H1 RMDN1 PRKDC ESYT1 YWHAE TUBA1B PRC1 LMAN2 SSR4 RUVBL2 PTBP3 HNRNPDL NCLN NDUFA5 SACM1L RAB1A EIF2S1 POLDIP2
CYB5B ANXA2 GLUD1 WDR41 WDR20 TUBB6 RAB1B BCL7C WDR74 MED12 MARCKS MYL12A PEF1 BACH1 GSTP1 CCT7 RAB6A ACSL1 RAB8B HOXC9 VPS35 FAM186B LGALS3BP ASH2L SLC3A2
KRTCAP2 NSDHL SEC16A CLPP ACSL4 TRAP1 SEC24B CCT5 CHP1 HADHB YWHAG PARP1 ATP1A1 KHSRP LRRC59 RAB11A PHB2 HACD3 SKP1 DPM1 PTRH2 SNX27 RAI14 MED8 MED23
XPO1 PLS3 PCBP1 SLC25A5 PRPF19 SLC37A4 WDR48 GATAD2A CTSD TMED10 IER3IP1 PLIN3 RANBP1 PPP6C DDX20 HMMR NOMO1 TBCD NUP50 MMS19 RPLP1 PRPF31 EIF4A1 AKAP8L USP12
ATP5F1B NDUFS2 HEY1 ATP5MG EZR ATP5F1C IMPDH2 H2AX CPS1 CEP55 YBX1 HEXA MED15 TERF2 IARS1 CYP51A1 FKBP10 ESYT2 CHAF1A EIF2S2 MLF2 ERLIN2 HNRNPAB RPS7 RAB5B
SRP19 SDF4 NUP155 SLC25A18 SYNCRIP TIMM23 SMC1A TMED2 MED16 STOML2 CPT2 ST13 GCN1 TXNDC12 RPL30 EEF1A1P5 RPL5 RAB14 LMNA NIPSNAP1 PFKP RPL35A HSPA1B SSR3 CLPB
ARFGEF2 RPS10 SERPINE1 RPL23 ZMAT5 TMX1 CHCHD3 PRKCSH MTA2 MZT2B NLRX1 TNPO1 P3H1 TM9SF2 SRP72 DYNC1LI1 ALDH3A2 IRAK1 MYL6 TTI1 SYNJ2BP TUBB4B TOR1AIP1 SCAMP3 BZW1
SNRNP35 BSG TUBB SLC1A5 NEFM TF SKA3 EPRS1 LENG1 RPL36 SEPTIN9 BCAP31 COX5A SNRPE KPNA2 APMAP GTF3C5 DDX3Y PSMB3 ATP4A RAB2A RAC3 FAR1 IPO8 RPS28
ATP5F1A PPP2R1A ERO1A ATP5PO RPL26 BTF3 ACTB VPS52 WDR12 SPTLC1 PRKN SDHA SERBP1 RAB4A LSM2 TUFM MED13L PHLPP2 MLLT11 XPO5 TIMM50 FIS1 MON2 FAF2 PDIA6
DYNC1I2 ACOT8 SMARCA5 C1orf35 TARS2 RPS27 HNRNPH3 AGPS FLYWCH1 GARS1 EIF2B2 PPIA RAB21 SLC25A6 RPS4X CCT8 STUB1 TXN CDK19 TOPBP1 DDX3X HIBCH CAPRIN1 MED26 MRPS27
NDUFS3 STT3A ATP1B3 TNPO2 FIP1L1 SPAG5 RPL35 HYOU1 TUBB4A ATP5MF XRCC5 YME1L1 RAB11B HSPA9 CCDC59 RPL22 VAMP3 PHB1 TMEM33 ATP2A2 CAD DNAJA2 PSMC6 HSD17B10 RPS19BP1
MED17 CNOT12 GOLGA2 HSPD1 RPN1 HSPBP1 PYCR2 PGRMC2 RUVBL1 PCBP2 TP53 MED25 RAD23A HSP90B1 TIMM10 TRAFD1 MARK2 DNAJC9 ABHD10 MED14 SSBP1 SMC3 TOR1B CLPX RPL23A
SSRP1 RPLP2 RFC3 ATP5MK TRIM28 EEF2 DNAJC11 IRF3 ARFGEF1 DNAJA4 SLC25A10 RAN HSPA5 SUMF2 ELAVL1 CLASP1 DNAJB12 SRPRB GPAT4 SEC22B POFUT1 EMD HSPA6 RPL19 CELF2
YWHAQ CSE1L VDAC1 CHCHD6 FAM162A RANBP9 USP1 MED29 VPS51 RPRD1A RPS14 TKT ATP5PD NHERF1 CLTA TRIP13 PRDX6 CDC23 NCBP1 HNRNPC NONO ATP5PF POLR2H NCOR1 HAX1
CCDC124 P4HB RFT1 RDH11 ATP5PB PDCD6 TMPO RPL38 ALG1 NAP1L1 GANAB HNRNPR YWHAZ DDX17 BCAS2 MED30 UPF2 HIKESHI TUBB2A SCFD1 COA5 MAIP1 RPL21 RBBP4 CALR
ELOB RPL13 RAB8A CCDC85C RBM39 SNRPF UBE3C CLU ELOC WRNIP1 UNC45A DNAJA1 NDUFS7 NDUFA8 IPO7 AURKB EEF1G TFG TAF15 TFRC CDIPT LDHB GTSE1 GLB1 SEC61A1
VIM RPL29 COX4I1 CCDC47 NUP210 MAD2L1 TTC1 SLC25A4 ATP2B4 RPS11 COX17 PGK1 DYNC1LI2 DDOST SMC4 HEATR1 MED20 PDCD7 LMAN1 RTN4 HNRNPA1 OSBPL8 ERP29 BAG2 TAGLN2
SLC25A11 UBC PGRMC1 FKBP8 XPOT SPTLC2 POLR2B SCO2 PTOV1 GNL3L HNRNPD BAX RDX PGAM5 SRSF2 RPL8 MAD1L1 MSANTD4 S100A13 PPP2R1B PRKAR2A SLC7A5 PKM MED24 TMEM161A
HMGB1 PTPN1 FANCD2 CIP2A DNAJC7 RCN2 MED27 ZNG1F RPL6 RPL17 PTGES2 P4HA2 HSD17B12 PCNA MATR3 DDX5 ABL1 MAZ POLD1 RPL18 ABHD12 MED13 SLC25A3 PRMT1 MYH10
ENO1 HSPA1L CCT3 CLPTM1 RAB7A RPL11 TM9SF4 C1QBP TXNDC5 CLCC1 GID8 RAB10 TBC1D15 SLC16A1 PPIL1 NAXE PRDX3 PABPC1 TNPO3 RPS3A LYPLAL1 HUWE1 AUP1 TUBA1A STAT3
CANX TSGA10 EIF2B3 TMEM205 ANAPC10 USP7 DYNLL2 SNRPA NUP205 TOR1A COL1A1 STAT2 IPO5 NME4 MKI67 SMARCB1 ATR TNS2 DHCR7 HNRNPM GNPAT FANCI DES STT3B ARL1
RAB5C PNKD ACTR1A KPNB1 M6PR RABAC1 GIPC1 VAPA VPS53 LETM1 BET1 RCBTB1 TARDBP THOC2 IMMT FDFT1 TUBA1C HLA-C RPL4 SEC61B ZMPSTE24 RBFOX2 PIKFYVE SRP68 PSMB4
SLC25A1 STIP1 SNAP29 RPL7 SV2A SF3B5 RPL15 PSMD2 CPSF6 SNX3 CTPS1 TCP1 DHRS7B LSM14A MAP7D2 HADHA ASPH TRIP11 CCNC HSP90AA1 PRDX4 TRAF6 KLHDC2 POLR2A SUCLA2
SLC25A13 NUCLEOLIN TOMM70 UPF1 ALYREF FUS RPS6 COPA MED9 UQCRC1 GDPD1 RER1 CYB5R3 RPN2 HSP90AB1 ALDOA DAD1 GTF3C3 TECR GFAP TFCP2 MOGS HNRNPA2B1 MSN NDUFA13
GIGYF1 EEF1A2 SACK1D TNRC6C VCP MARS1 CALM1 SLC25A12 ACSL3 NUP93 CMBL TMED9 HNRNPK SOD2 CERS1 DAZAP1 SYNGR1 TIA1 HOXA9 ARL8A AIFM1 ARCN1 RPL27 MTDH ATAD3B
EPHX1 HSPA8 YKT6 EIF2B5 VAC14 AFG3L2 EIPR1 H4C6 H1-3 RNPC3 B3GNT1 TMEM109 PDIA4 YWHAB COPB2 EIF2S3 C3 MSI2 TOMM22 SFXN1 KLF16 RPL3 HOXC8 ATAD3A EIF2B1
PPT1 RPSA HM13 NOMO3 PCYOX1 DDB1 MTX1 IRS4 CCT4 LMBR1 USP46 NHERF2 RAE1 ASF1A SRI ATXN2L DHRS7 ESS2 COXFA4 CDC42 ARL8B MED4 PHGDH EEF1B2 CFL1
ZNF768 CSTF1 COPB1 YIPF1 TUBB3 CUL2 AP3B1 LPCAT1 EIF2B4 LRPPRC HECTD1 ATXN10 RTRAF GNB3 RPL14 EEF1A1 ECPAS NRAS RAD23B CDK2 CEPT1 RAB23 NOP58 NDUFAF4 NDUFAF3

Gene set: VAT1
vesicle amine transport 1. Synaptic vesicles are responsible for regulating the storage and release of neurotransmitters in the nerve terminal. The protein encoded by this gene is an abundant integral membrane protein of cholinergic synaptic vesicles and is thought to be involved in vesicular transport. It belongs to the quinone oxidoreductase subfamily of zinc-containing alcohol dehydrogenase proteins. [provided by RefSeq, Jul 2008] (NCBI Entrez Gene Database, 10493)
Link: http://www.ncbi.nlm.nih.gov/gene/10493
